Organism: Homo sapiens
Source: Harmonizome dataset MiRTarBase microRNA Targets
Set type: microRNA
Association: target gene-microRNA associations from low-throughput or high-throughput microRNA targeting studies
Measurement: association by data aggregation

Genes (11):
CDKN1A, ERBB4, KLF13, LATS2, MBNL2, NR4A2, RHOC, TGFBR2, TRPS1, VEGFA, WEE1

Set: hsa-miR-372-3p
Link: http://mirtarbase.mbc.nctu.edu.tw/php/detail.php?mirtid=MIRT000057
